# DNA Repair-Deficiency Disorders

Organism: Rattus norvegicus
Source: Rat Genome Database disease ontology annotations
Evidence codes: ISO sequence orthology

Disorders resulting from defective DNA REPAIR processes or the associated cellular responses to DNA DAMAGE.

Genes annotated directly (4):
- Pnkp (polynucleotide kinase 3'-phosphatase): ISO from CTD PMID:20118933
- Recql4 (RecQ like helicase 4): ISO PMID:25859855
- Smarcc1 (SWI/SNF related BAF chromatin remodeling complex subunit C1): ISO PMID:31922331
- Wrn (WRN RecQ like helicase): ISO from CTD PMID:29616805

Further genes annotated to more specific terms (205):
Acvr2a, Acvrl1, Ada, Aimp2, Ak2, Aldh4a1, Anapc1, Aopep, Apc, Arid1b, Aste1, Atm, Atm<em1Kyo>, Bak1, Bax, Bcl11b, Bik, Blm, Braf, Brca1, Brca2, Brip1, C8h11orf65, Ca12, Ca2,
Ca9, Card11, Cd247, Cd3d, Cd3e, Cd3g, Cd44, Cdh1, Cdkn1b, Cdkn2a, Cftr, Chd7, Chek2, Ciita, Clcn5, Coro1a, Ctnna1, Ctps1, Ctsa, Cyp2a3, Dclre1b, Dclre1c, Ddb1, Ddb2, Dock8,
Dok7, E2f4, Eif2b2, Epcam, Epm2aip1, Epo, Ercc1, Ercc2, Ercc3, Ercc4, Ercc5, Ercc6, Extl3, Faap100, Fanca, Fancb, Fancc, Fancd2, Fancd2os, Fance, Fancf, Fancg, Fanci, Fancl, Fancm,
Fbxo11, Fhit, Flna, Flt3lg, Foxn1, Gck, Gstm1, Gstt1, Hdac4, Hif1a, Hira, Ifng, Ikbkb, Il10, Il2, Il2rg, Il2rg<em1Kyo>, Il2rg<em2Kyo>, Il6, Il7r, Inpp5d, Jak3, Kcng3, Kcnk12, Kdm2b,
Kif7, Kras, Lck, Lig1, Lig4, Lmna, Lrrfip2, Mad2l2, Malt1, Marcks, Mcee, Mcm4, Mlh1, Mlh3, Mre11, Msh2, Msh6, Msh6<m1Hubr>, Mthfd1, Mutyh, Mx1, Myh7, Myoc, Naa10, Nbn,
Nhej1, Nr0b2, Nsmce2, Nsmce3, Nudc, Orai1, Palb2, Pcna, Pex5, Pgm3, Pibf1, Pik3r5, Pms1, Pms2, Pnp, Polg, Polh, Ppm1b, Prf1, Prkdc, Psmb10, Ptpn11, Ptprc, Rac2, Rad50,
Rad51, Rad51c, Rag1, Rag1<em1Ang>, Rag1<em1Ztm>, Rag2, Rb1, Rfwd3, Rfx5, Rfxank, Rfxap, Rhoh, Rnasel, Rnaset2, Rps20, Ryr1, Sall4, Sdhb, Six3, Slc22a30, Slx4, Smad2, Smad3, Smad4, Smarca4,
Spata2L, Stim1, Stk4, Supt16h, Taf1b, Tap1, Tap2, Tapbp, Tcf4, Terf2, Tfrc, Tgfbr1, Tgfbr2, Thumpd1, Tnf, Tp53, Tpp1, Txndc15, Ube2t, Ung, Usp1, Vdac2, Vrk2, Wrap53, Xpa,
Xpc, Xrcc2, Zap70, Zfp276, Zfp469

Identifier: DOID:9008840
Synonyms: Chromosome Instability Syndrome; Chromosome Instability Syndromes; Deficient DNA Repair; Deficient DNA Repairs; DNA Repair-Deficiencies; DNA Repair Deficiency
Parent terms: is a disease of metabolism
Child terms with annotated genes: xeroderma pigmentosum (14); immunodeficiency 54 (1); ataxia telangiectasia (16); Fanconi anemia (42); Bloom syndrome (4); Rothmund-Thomson syndrome (2); Li-Fraumeni syndrome (6); Lynch syndrome (61); Werner syndrome (4); severe combined immunodeficiency (67); Nijmegen breakage syndrome (5); Lung Damage, Immunodeficiency and Chromosome Breakage Syndrome (1); Nijmegen Breakage Syndrome-Like Disorder (1)
